Organism: Homo sapiens
Source: DISEASES (Jensen lab), knowledge channel; confidence from 1 to 5

Genes annotated directly: confidence 5, MedlinePlus (4):
- ANO5 (anoctamin 5)
- DYSF (dysferlin)
- MYH7 (myosin heavy chain 7)
- TTN (titin)

Further genes annotated to more specific terms (2):
- GNE (glucosamine (UDP-N-acetyl)-2-epimerase/N-acetylmannosamine kinase)
- ASAH1 (N-acylsphingosine amidohydrolase 1)

Term: distal myopathy
A muscular dystrophy that is characterized by predominant weakness and atrophy beginning in the feet and/or hands.
Identifier: DOID:11720
Synonyms: distal muscle weakness; distal muscular dystrophies; distal muscular dystrophy; distal myopathy, early-onset, autosomal dominant; distal myopathy, late hereditary; distal myopathy, Markesbery Griggs type
Parent terms: is a muscular dystrophy
Child terms with annotated genes: distal myopathy 1 (1); Miyoshi muscular dystrophy (2); GNE myopathy (1); tibial muscular dystrophy (1); myofibrillar myopathy 9 (1); spinal muscular atrophy with progressive myoclonic epilepsy (1)
